# Cervical spina bifida

Organism: Homo sapiens
Source: Human Phenotype Ontology gene annotations

Genes with this phenotype in their diseases (2):
- DACT1 (dishevelled binding antagonist of beta catenin 1): Craniorachischisis (ORPHA:63260, very frequent)
- SLC26A2 (solute carrier family 26 member 2): Diastrophic dysplasia (ORPHA:628, frequent)

Identifier: HP:0005857
Parent terms: is a Spina bifida
